Organism: Homo sapiens
Source: Harmonizome dataset CCLE Cell Line Gene Expression Profiles
Set type: cell line
Association: gene-cell line associations by differential expression of gene across cell lines
Measurement: gene expression by microarray

High expression (456):
LOC285000, OR2C3, PLA1A, STK32A, HIBCH, PRDM7, ROPN1, NUP50, ACOT7, NMNAT1, ATG4B, WDFY1, SIRPA, PIK3R3, PRNP, CEACAM1, KLHL21, TESK2, ZNF689, MELTF, SPSB1, UBA3, TTYH2, ST8SIA1, FBXO7,
NT5DC3, RLBP1, ANKRD28, SAMM50, MORC1, ARMC9, BBS5, SORT1, ENTPD6, RBAK, BTD, MLANA, LINC00589, ATP6V1E1, OMG, APOD, CLDN20, TPPP, LOC340357, RPH3A, HK2, CYP27A1, WDR81, SCML4, KIN,
CAPG, TRPM1, ANKS1A, TRPV2, RPL23AP32, BIRC7, FAM167B, LINC00488, PDE3B, TBC1D10A, LOC100507477, SLC25A26, TDRD3, TMF1, SLC27A3, RHOQ, ZFYVE16, PSMD6, IGSF11, GNAS-AS1, ATP6V0D2, MTMR9LP, ZNF697, CPN1, KIF7,
ATP1A1, DOCK7, LOC100506459, PTPRG, GSTO1, PMP2, EBLN2, PAX3, HSD3B2, GAPDHS, DNASE2B, BAAT, GPR137B, STX7, BCAS3, PLXNC1, TDRD7, RNF125, RPS6KA5, GGA1, TBC1D20, POLR3G, MGC16025, PPP1R14C, TMEM272,
GRAMD4, ARFGEF2, PNPLA3, RAB7A, ANKRD54, C21orf91, TRIM63, MIMS1, ZNF280A, MFSD12, PLPP4, SDC3, FYCO1, MGC24103, PRSS33, STGC3, TULP4, MREG, NPPC, DAAM2, PYGB, PACSIN2, C10orf90, ATOX1, GPR143,
GZF1, TNFRSF14, POLE4, TEX41, NRP2, SOX6, HMG20B, FLJ41757, RTCB, SFT2D2, SSH1, SHQ1, CD109, ATP6V1B2, PMEL, MITF, PDE4B, HAGLR, EIF5A2, ABCB5, LINS1, CD63, ACP5, DSTYK, KANK1,
QDPR, BMX, SDCBP, SEMA6A, AKR1A1, TIMM50, QPCT, HTR2B, ARHGAP31, IGF2R, MYL10, BFAR, MMP8, RAB27A, KCNAB1, SLC20A1, FMN2, COPB2, EMC1, SOAT1, TUBB4A, TMX4, NPAS2, ANO4, FSCN3,
SHROOM4, LOC100130357, SLC24A1, TMEM51, DDT, APOLD1, BCL2L13, CDK5R1, PPP4R2, HPS5, MINDY3, ARNT2, TSPAN10, SPECC1, SKIC8, ITPKB, TRAF3IP2, CLCN7, ANKRD44, BEST1, MRPS11, ANKRD30B, OCA2, GJB1, ADAM23,
SOX13, ADCY2, SNX8, FEM1C, CLDN14, CAPN3, BCL2A1, LAMA1, CHL1-AS2, S100B, PROS1, TBC1D22A, LINC00518, MCOLN3, RASSF3, NOTCH2, PNLIPRP3, HCCAT5, ICMT, OR7A5, SLC2A11, SGK1, CAPS, LRGUK, THOC7,
ST3GAL6, MRPL17, ETV5, CTSZ, PLA2G6, PEPD, GTF2H1, MYO9B, ABCD1, CHST11, SLC23A2, ALKBH6, TRIM51, UBL3, CADPS, MYO5A, MGAM, LINC00520, ATRN, SIRAL2, EEIG2, INPP5F, FARP2, SLC27A1, ZNF280B,
FRMD4B, PIR, MTOR, SLC39A12, COPG1, SLC16A6, USP53, CD200, RAB1A, MICAL3, LINC00326, WDPCP, TNIK, GPNMB, TIMMDC1, SLC7A8, ASAH1, SOX10, MICAL1, TBC1D7, MAPK1, PPFIBP1, IQGAP1, EXOSC10, KCNN2,
ANGPTL7, IFT81, WIPI1, LOC100507065, SASH1, BTN2A2, TSPAN3, ATXN7, SLC45A2, PCMT1, ABCG5, RGS12, MYH10, ZCCHC17, ARSG, LMF2, VAMP3, SWAP70, FBXO44, USP48, ASB9, CEP15, MED15, CITED1, OSTM1,
CDK2, CPEB2, PLEKHA4, MCAM, AMDHD2, ARHGEF11, TNC, SEC22B, VXN, CDC16, KIAA0930, PLEKHB2, NDN, EIF4G3, PARK7, ZNF106, RASEF, CHSY3, TRIM33, GNPTAB, KCNJ13, MOXD1, TBC1D16, ATP6V1C1, ENPP1,
HEY1, GALE, CCDC50, SNCA, ARSA, KCNAB2, STK11IP, TMEM64, UBAP1L, RAB32, GYG2, LHX8, SPATS1, NACC2, IL1RAPL1, NLGN1, ENTPD1, CSTB, ZNF148, HSPA6, DIP2C, GSN, THOC5, UXS1, OTUD7B,
INTS3, PLOD1, NR4A3, ARHGEF39, PGAP6, PIGK, ST7, SDHB, KIF1B, DCT, ZNF295-AS1, TFB1M, RCAN3, SDF4, MPZ, FBXL7, CHRNA6, TIMP3, RYK, KPNA1, CTSK, MC1R, MMP17, ZNF441, UCN2,
TTLL4, MIMS2, AP1S2, MAD1L1, RNF144A, RUNX3, NRG3, PRAME, PKNOX2, YTHDF2, GGCX, HEXA, PSEN2, ADAMTS17, MACIR, AKR7A2, GHR, SPRED2, SPATA22, ASB7, GDAP2, EDNRB, ITPK1, STXBP1, TYRP1,
SHTN1, SLCO5A1, B4GALT6, FAHD2A, SCUBE2, GMPR, GNPDA1, LOC100506473, COPS8, RAI1, SLC37A3, BNC2, ATP10B, DRG1, MXI1, ARMH4, SLU7, DOCK10, POMGNT1, APMAP, SF3A1, SRBD1, MYOT, TYR, SS18L1,
EXTL1, PRTG, MOSPD2, ATP6AP1L, THEM4, C2CD2, HPS4, TRIB2, SRRD, TSG101, TMEM161B, GYPC, MEGF10, ZNF114, TRIP12, SHC4, CD68, CYTH3, RTF2, BAIAP2L2, ANKRD7, SLAMF9, HACL1, SEMA4F, TOLLIP,
PCYT1A, SELENON, ACSBG1, TENT5D, VCP, SNPH

Low expression (200):
DCAF12L2, POLR2G, FAU, RHBDL1, GAGE1, DGKZ, CELF1, ZNF48, ZNF75D, SLC6A9, UQCC3, TYW1, CIMAP1C, POR, CBX5, SCGB1D1, SF3B2, RS1, TMEM258, DNAJC24, UBXN1, TRIM8, BAD, NFKBIA, SPOCK3,
PNP, LOC284080, PWRN1, IGLON5, FGF9, ANKRD13D, H4C13, PEX16, MED19, MRPL11, MTHFD2L, SH2D6, FAM89B, CRCP, CCDC196, MAB21L4, MFAP5, MAMDC4, TTC9C, XKRX, EIF1AD, YWHAG, RELA, DEFB1, LMX1B,
ANGPTL2, PANX1, BUD13, C11ORF48, PLCB3, SPTB, LRTM3, DPF2, CWC15, MLH3, COA4, C6orf118, RSPH14, RSPO2, SOX17, TMEM248, ZNF629, PPP1CA, APOA1, RAB6A, FAM170B, SAMD3, C15orf62, ZBTB44, KDM2A,
ABCC9, IGLL1, WDR74, SYT4, MAP3K4, CLNS1A, RSPRY1, TUBA4A, FAM228A, SAC3D1, BCL7B, PPA2, MARK2, CPSF7, TRIM50, B3GAT1, MUS81, SLC5A12, NLGN4X, CCDC59, AFG2B, HBM, MAPK4, SCAF11, UGT2A3,
ELF2, SSRP1, NDUFV1, DMGDH, ATF3, ELP4, DKFZP434A062, ADK, RANBP6, PTPMT1, FAM47A, KCNJ12, GUSBP1, PRDX5, SLC38A2, CCM2, SLC35D3, RBM4, BAG1, HAUS4, HNRNPUL2, STEAP3, ARID3A, KHDC1, ZNF467,
USP42, ZNF22, ADGRG7, IMMP1L, BEND2, KANSL2, RNF208, IL4I1, METTL27, ABO, NSD2, SLC12A7, H2AX, CTBP1, TIMM10, MED20, ABCF2, CENATAC, HIKESHI, TMCO5A, FAM24A, COX7A1, RAB42, LMBRD2, UBQLN2,
ZNF839, DYNLT2B, CMA1, ASCL1, ZNF672, AMER3, ZNF821, CELF4, TAFAZZIN, CUL5, GALNT7, RACGAP1P1, CDKL1, BAZ1B, MDH2, MTRFR, PCBD2, MTA1, TMEM216, WFDC3, LARGE2, PRKAR1B, MRPL42, COX8A, ARFGAP2,
FNDC5, TRIAP1, LOC93622, LOC100506289, GUCY2F, RAPSN, JAKMIP3, RBMXL2, ARRDC3, LOC100128653, LRRC20, KIF25, RNF32, KLRG1, PDS5A, LY6G5C, BCAS1, RNF26, XCL1, LOC100505570, SEMA3G, MPPED1, SLC25A41, LRIT1, TIMM8B

Set: SKMEL28
